GO term: inhibitory chemical synaptic transmission
Species: Homo sapiens
Database: Gene Ontology annotations
Description: Synaptic transmission that results in an inhibitory postsynaptic potential.
Identifier: GO:0098977
Parent terms: is a chemical synaptic transmission
Aspect: biological process
Evidence codes: IEA electronic annotation

Genes annotated directly (1):
- PVALB (parvalbumin): involved in, IEA
